POLR2G HepG2
Homo sapiens, ENCODE eCLIP, as collected in the RBP Gene Set Collection v1.0

Content: genes whose RNA carries reproducible eCLIP peaks of the protein in the named cell line

Bound RNAs (32):
AGAP1, ANKRD11, ARID3A, ASPSCR1, ATXN2, CENPM, CMIP, FANCL, FARP1, FMNL2, FTCD, GET4, MIA2, MTA1, NFATC3, NHERF1, PLXNB1, RBM39, ROCK2, RREB1, RRM2, SKI, SNAI3-AS1, SNORD3B-1, SPG7,
SRPK1, SUN1, TENT2, TEX22, TNRC18, TPD52L2, TRIM71
